Organism: Saccharomyces cerevisiae S288C
Source: Saccharomyces Genome Database phenotype annotations

Genes whose perturbation gives this phenotype (1):
- IDH1 (isocitrate dehydrogenase (NAD(+)) IDH1): reduction of function, classical genetics PMID:11714283

Phenotype: utilization of carbon source: decreased (acetic acid)
Parent terms: is a utilization of carbon source: decreased
